# MP_ABNORMAL_T_HELPER_17_CELL_MORPHOLOGY

Organism: Mus musculus
Source: MSigDB 2026.2.Mm, Mammalian Phenotype Ontology

any structural anomaly of a CD4-positive, alpha-beta T cell with the phenotype RORgamma-t-positive that produces IL-17

Members (23):
Ackr4, Adcyap1, Arid5a, Batf, Bsg, Cd274, Cd5, Dusp14, Entpd7, Ier3, Il17ra, Il2, Map4k3, Mir155, Nfil3, Rorc, Siglech, Slc1a5, Unc93b1, Vsig4, Vtcn1, Zc3h12d, Zranb1

Exact source: MP:0010217
